Organism: Homo sapiens
Source: Enrichr library TISSUES Curated 2025 (part 5 of 6)
Set type: genes or proteins expressed in a tissue or cell type
Resource: https://tissues.jensenlab.org/Search

Genes, continued:
LRATD1, NSUN5, KCNG3, GLIS2, SPAG16, SPOCK3, NOP10, CXCL6, NPSR1, PRPF40A, ZNG1C, LRRC15, LZTR1, BACE2, IKBIP, NEUROG1, CORIN, ABCC3, SHPRH, SMC6, EXOC1, OSGEPL1, TGFBR2, ARHGAP19, GPR85,
BRD9, STK11, DEFB132, RPRM, MTERF3, NTF4, UNG, MIA, LIG4, ANKRD31, NF1, BEND4, JAKMIP2, VIT, MAPDA, GUCY2D, HEATR5A, AFF4, VILL, PTPRD, SH2D1B, SYNE3, PSMD3, PLEKHA4, ADAD2,
RERG, GRB10, TM2D1, ANKEF1, ZNF503, CLEC11A, AURKC, LOC102724560, FAM174B, KANSL1, CSNK1G2, ZNF696, TCF7L2, SLC44A4, DBNDD2, MED29, RPL9, ADAT1, ZNF649, GPR173, KCNA6, SRPX, CCT2, PSCA, MAPK14,
PRELID3A, ADAMTS8, PARM1, MPV17, TRIM58, NCAPD3, VASN, RNF138, IL17RC, TM9SF1, WDR1, NAV2, RBBP6, HAUS6, H2BC15, EEF2, EDIL3, TRIM74, TADA2A, CSRP1, BSCL2, MPND, KNTC1, CRYGC, ACTL8,
MICOS10-NBL1, FOXI2, CSAD, ANAPC10, ANGPTL3, BDP1, CCT8L2, SLC25A39, RNF212, GLS2, ARF1, ENO2, IFI27L1, GH1, WDFY4, AKT1, SLC7A6OS, FGR, CNGA4, ITGAD, TCEAL6, IL37, ZMYND12, AP1M1, ZBBX,
GYPC, PRKG2, DENND3, DHX30, CAPRIN2, CD53, MSLN, AKT3, MARS2, CRYGS, CERT1, GCG, MTCL1, PYHIN1, ORM1, OPN1LW, RCBTB2, RNF217, MT1A, THSD1, CHST11, ADGRG4, TLCD4, CABP4, CDK9,
FKBP5, OXNAD1, PDE4D, HABP4, SCAF1, ZC3H14, PAQR6, MTHFD1L, SEMA3E, TRAPPC2, ATP6V1G2, ZNF770, RPGRIP1L, DUSP15, CSTF3, ELOVL2, M1AP, CERS2, SLC31A2, HIP1R, DIPK1C, RIGI, ADGRA3, GPRIN3, TRIM13,
PDZRN3, LCLAT1, P2RX7, CRYBG2, DCAF16, MRPL53, MMP25, CLEC2D, SLAIN1, ERCC2, AHSG, ACTR8, ILKAP, POU6F2, NNAT, SPATA31D1, GPR179, RPL18A, RAB11FIP5, PFN2, TMEM114, GCC1, FAM3D, ZNF287, JAK3,
UST, SNCB, WIPI2, MFAP5, MUL1, VSTM1, SMARCD3, ZNF678, CSNK2B, NKAIN1, EFCAB10, PRTN3, NUP155, RSPH3, ACSM2A, MAEL, CPT2, MYH7, PABPC1L2B, TRIM22, RSPO2, ASB12, TXNDC15, SHC2, MCM7,
ATP5PB, NPAS2, DBT, SLC26A3, MOCOS, PRKAA1, TOMM5, MOCS1, IGFBP4, CABS1, PRDM10, ZSCAN16, FBXW12, SNX20, STOML1, CER1, DNAI2, CENPP, CCM2L, HNRNPM, CCL3L1, CATIP, ANKMY2, HDDC3, ARAP2,
DACT2, LRRCC1, SLC26A4, RGPD5, MAVS, SMIM12, PML, MRPS7, DHRS3, SLAMF6, HSPB9, PMCH, CRY2, KLHL27, PELI3, SGSM2, CTDNEP1, TAF12, TBP, UTP4, RRM2B, ATP13A1, RNASE11, BAG1, COMT,
SH3BP5L, GNPAT, SHISA4, CPNE1, IL12RB1, IMPG1, PPIA, ZNF420, GARIN5A, TOMM40, PABIR1, SMN1, GFRA3, IRF5, SLC25A20, PPIF, GNA13, UBE2H, ZBTB12, SLC52A2, LAMP1, IQCB1, SIRPD, EDEM3, NUDT10,
LYZL6, MAD2L2, TMEM255B, FAM184A, ATG4A, SH3YL1, LRRD1, DERL2, SPTSSA, CDKN2D, GLI4, HEG1, TVP23A, PHF13, CIZ1, FLVCR2, EIF2S1, RARG, UBXN4, ADA, KLHL9, KLK10, ZFYVE16, SPRY2, OCM,
CLN5, BMP4, NME7, GADD45B, ANO2, OR4C13, ZC3H12B, TERB1, TBC1D20, SUV39H2, UGT1A4, PPP6R2, RACGAP1, UTP6, DENND5A, TIPIN, RPS6KA5, EXO1, ASB18, NOC3L, DNAJB13, VAV3, UBQLN4, ZNF431, CD180,
SF1, EFCAB5, POLR2M, BRAF, RNF170, SEPTIN8, PRSS8, MPPE1, MFGE8, TIMP1, DAXX, ASGR2, CCDC186, ANTXR1, STK32A, HS6ST1, GFUS, MAN2A1, ACTC1, PLEKHM1, TENM3, CFAP263, NOX5, TRIM2, VSTM2A,
ZNF354B, TMEM86A, FASTKD1, PLEKHO1, PCBP3, CAMTA1, TDRP, SLC22A5, ZNF319, ANXA6, CEP290, FA2H, CENPN, MON2, DMAC2L, RNF24, IGFBP1, DAAM1, SKIL, TGOLN2, FOXE1, COA8, ERLIN1, NEXMIF, TAF13,
RHBDD2, PTCD3, SLC25A38, WDR83, TMEM245, ARHGEF5, NAGPA, HYKK, NDUFAF3, EEF2KMT, RAP2B, EGFR, HJV, RNF152, TRMT10B, CFHR2, GJA3, ATP5ME, DNAJC14, PPIP5K1, METTL21A, DOCK6, ZDHHC22, PRSS27, LONRF2,
CYGB, COL9A2, VPS16, RFX3, HLA-DQB2, FTO, CCDC66, MPP7, TGIF1, GRHL2, CACNA2D2, ZNF777, ABHD18, AKT2, CENPA, SLC27A6, MRPL15, DSTYK, USP46, COX16, SMYD5, WDR46, WASHC2A, ADRB1, KRR1,
LMF2, REXO2, PRKACB, DCTD, MIDEAS, SLC5A3, JRKL, ATG5, SASH1, ADGRG5, SEZ6L, XDH, CA10, WNT8B, SLC35C1, ASPRV1, TRMT44, CYB5R1, SHC1, HYAL4, PON2, GSTM1, GATAD1, NAPG, ARHGAP15,
ZW10, CSHL1, SH3KBP1, RHCG, FASTKD2, IVD, SUMO2, TBC1D22A, VANGL2, BNC1, MLANA, SLC68A1, PDILT, G0S2, MAPKAPK2, AZGP1, TNKS, GIMAP6, BET1, TRIM45, EN2, EIF2A, RSPH9, ALOX15B, CAPN9,
ZNF16, NUP153, CSNK1G1, SSMEM1, VPS35L, ASB11, ADTRP, GYPE, RPS17, SNRPA1, SLC39A14, GMCL1, KMT2E, DOK5, ZDHHC13, MON1A, ARFGAP1, VAMP3, OR6K2, LMOD1, LRP2, ACVR2B, GTF3C3, BANF2, TMEM59,
PUS7L, BSDC1, ITGAM, HMGN1, TSPAN6, SLFN12, SOX2, DEFB126, NUF2, C3, LRCH3, DRAM2, LPAR2, XRN2, DIP2B, MFAP3L, PPT1, TRPM8, TMEM230, SLC22A14, ACSS1, GRPR, PLIN2, ACTL6A, MBD6,
COQ6, SCD5, HSDL1, MTPN, CEBPZ, CACNA1E, ADAM20, KRT1, SPATA19, GPR84, CPOX, IFT43, ZBTB37, ECM1, KLF1, UGGT1, ANO5, GGH, CYBC1, BAMBI, LNX2, SRPRA, PDK3, SV2A, CBR4,
FAM3A, ENO3, GATC, RILPL2, FAM174C, DUOX2, VTI1A, TXNDC17, STAMBPL1, RIPPLY3, RIC8B, LIMD1, HP1BP3, CLK4, NXPH1, NFATC3, CDKL2, OCA2, PKM, SPINK1, HTR1F, GMFG, PHLDB3, EYA1, JUP,
CALML6, GCFC2, CDCA8, NUP205, MOB3C, ZNF681, CELSR2, CKMT1A, GYPB, CENPU, GIPC2, SLC14A1, NPM3, HOXC11, TMEM67, MRC2, ELMO1, UROD, GTF2H2C, ADPRH, SPPL2A, SMAD7, SGK3, PARN, CSF3R,
WDR13, PHF6, DMRT3, ACTA2, NID1, ITPRIPL1, N4BP3, CCL28, VEGFC, DYSF, TERF2IP, TNNC2, SETD4, MYO18B, NBR1, EPB42, ERLIN2, KCNJ15, CTNND1, UCHL1, CDY2B, SIPA1L3, MUC12, ZNF529, GYS1,
KATNBL1, KCNAB3, TMEM47, SPACA4, ASPSCR1, RGL4, ATP1B1, PPP1R3F, NDC1, CPVL, GZMK, FOXR2, TTC7A, ZMAT2, PLPP3, CIAO2B, TMEM50A, GJA1, AKTIP, GLIS1, FGFBP1, TMEM17, KIF3B, DDA1, DPY19L2,
CCT8, GIPC1, RBBP9, ADAMTS13, KRTAP2-3, CEMIP, ARNT2, SMAD9, WDR72, PLCG2, SGF29, SP2, LPO, PIMREG, CHD9, TKT, BCAP31, UNC93B1, PCDHGB2, ZFYVE27, RBM6, MAPK3, KLHL14, RBM26, SLC37A3,
MTDH, FBXO21, CCDC120, FGD5, ENTR1, ZNF470, PHKA2, VEGFD, MOB3A, NUDT16L1, SALL2, COMMD3, METTL1, TMEM156, ZNF154, PRKCD, DDX56, RHBDL2, UBXN7, DEF8, ACACB, LINGO2, GEN1, ANKRD16, MBD4,
METAP1D, PIP4K2A, ZNF875, LDLRAP1, EHBP1, MIF4GD, CATSPERH, IZUMO4, CC2D2B, CDKN2A, CSNK2A3, AIFM2, SUN5, BRMS1L, TMEM74, UBC, ZNF71, MDH2, IRX6, CLSTN3, ZNF527, PIBF1, RAX2, TM4SF5, IKBKB,
IGFBP7, SLC7A3, ANP32E, RAB8B, DUOX1, HCFC1, KLC4, IMMP2L, PMS1, H3C13, COX4I1, FBN3, HNRNPDL, INTS7, ITGA1, ITSN2, CCRL2, ZNF667, KRTAP22-2, TTYH3, ZSWIM6, PPM1G, VAMP7, SLC39A11, MCF2L2,
GALK1, COPZ1, ERN1, TRPC7, SYNPO2L, APCDD1, ATP9A, TOMM7, PTPRT, VAT1, PRRC2A, CD8A, FLRT2, OTUD5, APOOL, SIX3, RLF, DCTN5, CYREN, KCNV1, SULT2B1, FSD1, HS3ST3A1, TUBGCP6, SMARCA5,
ORMDL1, PCBP2, STXBP3, LAMA1, KCTD19, ZNF285, UTY, TRABD2A, EMSY, STX1B, SEL1L, PCOLCE, CLDN1, CTSA, IFITM10, TMEM231, NGRN, OPRM1, LARGE2, LMOD2, HOXB8, RIC8A, FAIM2, AFF1, LRRN4,
KRTAP21-1, HECW2, GIGYF2, STK11IP, GARNL3, UBQLN2, GTF2E2, TIMM8B, CD320, CFAP58, SLC7A2, PIGS, PYGO1, ELOC, TMCO2, TOR3A, FCAMR, TRAK2, CST5, ARHGAP36, WRNIP1, USP47, CMTM8, NLRC4, TSLIG3B,
RIC3, CXCR1, TMF1, SLC35F3, APOBEC3G, KIF27, TFEC, ACAP1, CHD4, FRAS1, COX6A2, ABHD17B, PTGES3L-AARSD1, USP54, CEP192, ADCK1, ACP5, ZUP1, KHDRBS2, ERBB3, TMEM130, CCDC43, MYORG, KDM3A, EPM2AIP1,
GPSM1, MTRR, RBL1, ELAVL2, KCNC4, ZNF76, PTPN14, BBS12, PDSS2, SAE1, EPHA8, NABP2, ZNF439, H2AC7, SCNN1G, GATA6, CALD1, UGT2B4, ZFP90, TBL3, GRHL3, PI4K2A, VGLL1, SPRY1, ZMYM3,
N4BP2L2, ATP1A4, MPHOSPH6, SLC12A6, PPP1R2B, KANK3, LCP2, TGIF2, CSPP1, RPL36A, ASPHD2, PDPR, WDR44, RPS4Y1, TM7SF2, RNF150, ALDH2, RBCK1, DYRK4, TCHP, HLCS, SPACA7, SLC61A1, GSK3B, TM9SF3,
KPNB1, AAMDC, PDLIM7, NKIRAS1, FAHD2B, PM20D1, MAGEA2, ACYP1, LUZP2, PECAM1, ATP8B1, OSMR, ADPRS, STUB1, XRRA1, ZBED8L, MOK, HTR1B, SDK2, FNBP1, WDPCP, CHST7, LRTM3, SEC22A, LARP6,
COTL1, CGGBP1, UPF2, PCDH15, ST3GAL5, GNB3, LAPTM4B, GATA1, MARCHF1, ARMCX3, TMEM33, OAT, CEACAM1, JAGN1, LIMCH1, IRS2, PDPN, PSME4, MCRIP2, ATP5F1A, DUOXA2, L2HGDH, MND1, AWAT2, CASP10,
IL1B, MYL12A, HIC2, CPSF1, NXF1, CRB3, CCR8, ZNF383, PARL, SEPTIN4, LRRK2, FHIP1B, ASB6, CSRNP3, MSANTD1, SPPL2C, MTIF2, NFIX, PIGR, IL20RA, SPTBN1, RABL6, SLC18A2, ADORA1, KCTD3,
DCTN4, MEMO1, GIT1, NUDT21, TMEM35B, IL10, ZNG1A, TDRD3, FAAP100, CLN3, TMEM242, NELFE, PPP5C, SLC34A2, EML4, TMEM59L, ZBTB6, GPCPD1, RAD23B, CEP19, FAM81A, KCNK4, ERCC6, TACR3, SMUG1,
GNAO1, KRTAP17-1, RNF41, PRLH, BRD10, TSPOAP1, GJC3, PRKD1, ASXL3, GPR108, TEP1, VCPKMT, ZNF526, PAX6, TMEM70, TOX3, TDRD5, TRIL, MUSK, TUB, OTUD6B, MRPL32, SV2C, IFITM2, XPNPEP2,
MOB2, CCL7, TRIM55, TAF7L, PHB2, CNIH3, TNFRSF1B, ADGRL1, DNMT3B, ZNF266, ABCA13, TGIF2LY, FBXL22, ERCC5, ARHGAP9, ZNF333, PIGO, TNIP2, CROT, CD1D, PSMA1, CNOT4, SLC35E3, SLC12A5, PAIP1,
HSPA1L, TINAG, CCL21, ALMS1, CLEC4A, STAM2, PTCD1, LASP1, TMEM100, MLST8, PDLIM3, SPTA1, SMARCD1, KIF7, PRPH2, BPTF, GHR, NOL4L, LRRN1, CPEB4, TNPO3, GRID1, UBE3A, LYPD4, ZNF839,
TEX12, TCF15, GBP6, BFSP1, ETHE1, NBPF12, PAMR1, LPCAT2, LRFN3, TRAIP, MMP13, HMGB3, TIGAR, CRISPLD2, SNRNP200, CENATAC, SLC39A10, B3GALT6, ERVW-1, UPRT, HCFC1R1, CCDC70, TMEM63B, SNRPB, SLCO2B1,
ELMOD1, UBE2V1, SMG5, FOXP1, PSG3, ZDHHC15, FAM241B, ATP5F1E, DHRS13, PCNX1, GSDME, POLR1F, ACKR3, SNX24, LRRC75A, TSPAN13, BARHL1, FGF19, CEL, RAB40C, NUP188, DDX25, MAP2K4, RAD51AP2, GLRX3,
HNRNPD, RILPL1, CCDC33, OLFM2, GPS1, AARSD1, ZSCAN30, PRKRA, KRTCAP2, CAVIN3, SLC25A33, DPYSL2, METTL2A, SFPQ, USO1, CADM2, CST4, AFAP1L2, SYNM, SSX2, SLC7A13, WEE1, CDK18, JAK1, CCND2,
LGALS4, GPC3, TEX38, FUCA2, PAM16, L1CAM, ZFP1, MYF5, SFTPB, KIRREL1, IGF2BP2, NT5DC1, KATNB1, HSD3B7, DOK2, RAB39A, AQP11, RASGRP1, CLPTM1L, MAF1, SLC25A27, RPL27, GALNT17, CDIPT, RPH3AL,
E2F6, PSTK, CCDC102A, ITGA7, HLA-DOA, SNTG2, CCDC13, THAP7, TREML2, CC2D1B, TAS2R5, FDX2, LRRC8B, PARD3B, HDX, IL16, DCLK1, SGCB, FGF5, GNGT1, LMBRD1, DVL3, SEPTIN6, LIX1L, CAPSL,
H1-1, TRIM14, ETV3, DMAC2, LHX1, OGFOD2, LGALS14, NUFIP1, TMEM107, ATP6V1B1, PLAAT3, SLC18A3, PSPH, ZDHHC19, KRT15, TUBG2, KCNA2, PACSIN2, GINM1, MAP2K1, ABHD17A, EPDR1, MPPED2, NR6A1, APOBEC4,
TCAP, ERICH3, TBC1D3G, CCDC47, LOC102723996, HOGA1, SLC27A1, TM4SF20, GID4, DYNAP, PFN4, PRELP, OR9Q1, TEX13A, RIBC2, DCAF5, XPC, BLOC1S4, SUSD5, NDEL1, SLC36A2, ERP44, KCNG4, PCCB, PTCH1,
PM20D2, TNFAIP8, CETN3, ANGPT4, SMAD6, GNA11, MRPS10, FBXL19, MSH3, PTGES3, ELFN1, HCST, SYT12, P2RX2, NUPR1, ITFG2, DDX50, CLASP2, PLIN1, ARHGEF26, H2BC21, TACO1, RXRB, GCLM, KIAA0513,
SLC52A3, DCAF17, HOXB5, MRPL38, ACP6, HEATR9, ABCC12, EIF1B, HES2, SGMS1, AMN1, CCDC91, MS4A3, SHC3, TMC7, ZBTB40, TUBA3D, PTPN12, ZBTB34, FCGRT, MAPK1, ECSCR, LRRC61, TNS3, QKI,
TECPR1, KLHL22, FBXL20, ECH1, R3HDM2, SLC12A7, HSP90B1, MYO1B, DNAAF6, STX16, PLXNB1, PPP1R1C, USB1, CKMT1B, ZNF780A, TREM1, EPHX4, FBXL14, CNTN5, NLE1, ST3GAL3, SLC25A24, BTN3A3, CD300A, ENKUR,
KRTAP10-3, PDE1A, PPP1R26, KCTD12, CDC50B, FAM168A, ATP2B3, FOXO3, ECI2, H2BC26, CD3D, PCDHGA5, ANKS6, PTPN20, ZNF747, KLF6, PKHD1, PRCP, ARIH1, TET3, MGME1, ADAMTSL3, FAM53A, SMIM22, MOV10,
TBC1D17, AKR1E2, PPARA, RAB25, NDUFB7, RETSAT, ADAM22, UNC5C, COX19, KLHL21, RPP38, AK9, NXF2, UPK3B, PRPF39, CAVIN1, DND1, DCLRE1A, SYN3, RPS21, OLIG1, RAI14, CANX, TATDN3, RDH16,
SEMA6D, ORAI3, SGPP1, SKA1, PTAFR, RASAL2, ARMC1, FYB1, DOCK4, GUCA1C, ZBED8, GAR1, COPS3, HOXB9, VRK1, HSD17B2, RRP7A, DAW1, AGXT, AFM, TLX1, PTPN22, CRHR2, TNFSF12, SYTL2,
HIGD2A, VEPH1, GCC2, PCDHA6, KIF20A, DDX28, RTRAF, TRAF6, MOV10L1, EFHD1, KRTAP27-1, DMXL2, SYF2, EIF4E3, RB1, ASCC1, RUSC1, GMCL2, GPATCH4, ITPR2, AFG1L, KRTAP10-2, CELF5, SPEF1, STX8,
TLNRD1, SPNS2, RAC2, RLN1, MORC4, SRL, STS, BNIP1, BRCA2, NAGK, TENT4B, NR2F1, WDR75, CHADL, KCNJ6, IFFO1, RUFY4, SLC26A2, SLC17A4, UBXN8, CLN6, NXF2B, DNAH10, ITGA6, CYP20A1,
MATR3, KLHL23, ACADVL, XRCC6, PLXDC2, PHC3, CYP2F1, FLG2, IFT70B, ZNF768, EIF4G3, THNSL2, PPME1, VMP1, TMCO1, NEGR1, CYP4V2, PELI2, NAP1L5, INTS5, EMC8, SLITRK5, COL4A6, FBXO30, DHX32,
CNOT12, PELI1, NR5A2, SNX9, KEL, STX17, MYO10, ZNF140, ROPN1B, DEFB105A, FAM162A, H2AZ2, ZNF589, ABCA10, FCHSD2, REL, SSX5, MVD, FPGS, AIG1, GPR157, CSNK1A1L, ASB15, TMEM268, FGD3,
PSRC1, BCL2L2-PABPN1, A2M, MEAF6, TEF, NT5DC3, DR1, ATP6V1H, KCNJ13, UCP3, DIPK2B, SUSD1, KCNH8, CFB, TMEM209, VEGFB, SLC5A11, LIPK, POGLUT1, ATG9B, CARM1, GEMIN5, RANBP3L, PRSS50, TMEM123,
SECISBP2L, CCT6A, KLHL25, HTR1A, TNFRSF11B, TEX264, ODAD2, SELENOT, ZSWIM4, CLTA, CNNM2, TMEM35A, RNF8, SDSL, DRC8, DRAXIN, EPB41, PRR13, SCLY, CACTIN, CHMP6, ZNF446, RNF2, FNDC4, AMIGO1,
ABRAXAS1, CFAP61, PGGT1B, QPCT, ZNF227, TUBA1C, AHI1, RBP4, PSMA3, PRSS57, DYNC2LI1, FGF17, KCNJ11, PRSS37, BPNT1, PRR14, ETS1, IRAG2, ISY1-RAB43, SETDB1, CCDC97, DUSP8, TMEM150B, INTS6L, HAGH,
CHRM1, SLC25A13, ZNF653, ZNF792, GALNT6, PKMYT1, TRAPPC9, CEACAM7, CLRN1, CHST13, DOHH, NAA25, SLC25A16, ITGA9, TAS2R43, ASPN, PADI4, WAPL, IL1R1, REG3G, DCST2, SDHAF2, LAMP3, CDCP1, PIP5K1A,
GDF6, RNASE6, NIPAL1, RHBDD1, CTCFL, NIPBL, ZFP3, FAM3C, PCIF1, RAPGEF2, RELL1, P4HB, COQ3, TBC1D10B, HSPA12B, NXPE1, GP2, GALNT18, RAVER1, MRPL11, TSC2, PCSK7, FIBIN, ZNF496, CEACAM19,
USP43, SULT1A2, CCDC15, RPUSD4, TMEM212, LAMB4, DARS2, EXOSC8, MIB1, ERVFRD-1, ICE1, UMPS, NPFFR1, UROC1, EARS2, SLC22A16, IRAK2, GOT1L1, TDO2, ENHO, RTKN, TMEM223, SETX, SLC30A8, DNAI7,
SSR1, CD5, ASPM, CFC1, BPIFB2, PXMP4, TLR9, CA3, NGB, GABRG3, KCNJ2, DLGAP3, NOVA2, ZNF318, PXDNL, POFUT3, SLC3A2, CDK5RAP1, POLD3, KAT14, CPNE8, PHLPP1, PIK3C2G, IFT122, SNW1,
PAICS, PDE3A, KCNT2, METTL25B, SNAP23, DDX3Y, FRYL, PLA2G5, CRTC3, TRAF3IP3, TOX, MACROD1, CD63, RNF6, LIPT1, MTA1, CFI, PIF1, TMEM125, LAMP5, AFAP1L1, NFE2, LYZ, EXOC7, MAML2,
MT1E, SLC35F1, AK2, SLC12A2, KRT75, SYNGR3, FBN2, MOGAT1, COMMD4, CPAP, RUSC2, NME6, GLDN, ITGAL, NDUFAF7, DMAC1, RANBP17, XPNPEP3, CSTF1, KCNJ5, FTMT, GLDC, HMGN5, LRIG1, VMAC,
UNC45B, ZNF682, SPAG11A, CD27, ETF1, FBXO8, LGALS13, NDRG4, SLC20A2, LCA5L, OR2M3, RELB, RPS6KA6, ERVMER34-1, HHLA2, KRTAP4-12, CEP43, NEK8, ARL11, TMEM64, TRPC6, ABCA2, SDR42E1, MYH15, GADD45GIP1,
EPG5, SEPTIN7, RTL4, GNA12, ARMC6, KRTAP10-8, UNK, RAP1GAP2, POLK, WFDC1, RSL1D1, DOK1, EXOC3L2, FLT4, MAN2B1, LBR, MAP7D2, BOC, ARHGEF11, COL6A1, CREBRF, CALHM1, ZNF680, MC4R, FMNL3,
GAL3ST4, HKDC1, VPS53, MITD1, INPP5D, SLC22A7, ZNF709, TMED9, CDON, LY6D, SERPINB13, RIOX1, MYOT, SAR1A, MRPL46, PHKB, DGKZ, AP5Z1, TXNDC8, NAAA, RPP25, EEPD1, ZNF750, LILRA1, CHSY3,
PLEKHO2, USP2, KCNJ14, TULP4, MTNR1A, CRTAC1, FGL2, IRGC, MUC17, CFAP77, ZNF805, TIFA, AP5S1, CASP14, TMEM258, TSHZ1, TRIM43, ATXN7L3B, ZNF487, IKBKG, LPAR3, OXER1, TMED6, PATL1, ZNF592,
LPAR1, ARL6, PCDHB1, ARHGAP10, WASHC3, LHX4, GRK2, CTAG2, HPCA, MOGAT2, SELPLG, AKR1C3, BIN3, LEO1, FGFR3, CHMP2A, TMEM208, TMEM207, IL22RA1, TNNT1, CHKB, KRT6C, NRBP1, SOS2, TPCN2,
GBA1, TMPRSS3, UCN, HLA-F, ARID5B, TNFRSF6B, AP4M1, HNRNPU, MAPK15, FZD4, ERI1, CCDC141, GPR27, RBM14-RBM4, SCN7A, CEP78, IL7R, IARS2, EEF1AKMT3, MYRFL, RERGL, SIRT2, MUC20, TGIF2LX, KDM3B,
PRKAR1A, KIAA1614, PLEKHG7, CHEK2, CARNS1, FKBP4, SCYL2, MEA1, CFAP65, SPINK7, OR8K1, AKAP3, TNRC6C, TNPO2, ZNF717, SGCE, GGTLC1, STX5, SNCAIP, INPP5F, WDR59, CARMIL2, GGA2, TTLL2, DNAJB14,
HTR5A, PLPP2, DEFB108B, SLFN13, SCN4A, ZNF562, KLK6, TTPA, SLC27A5, ATG3, SGCA, POU3F2, OAS3, NID2, SOFU1, IFT81, NBPF1, LAMC3, CCAR2, MVB12B, CCDC25, IL18R1, HDAC11, MINPP1, PPP4R3A,
EIF3J, DCLK3, CXCR3, CPPED1, HIPK1, ZNF581, DLX6, GRPEL1, TAX1BP1, PPP1R42, ETV2, DGKA, RPUSD2, CEP41, ANKRD23, COQ10A, RAB7A, COLEC12, ZNF563, FUNDC1, PHACTR2, PLG, TRPC4AP, DPP8, TDRD6,
ECT2L, LHX2, YLPM1, LAPTM4A, JAZF1, ARFRP1, PCGF1, ZNF821, ACVRL1, SIM2, RAD51D, WNT4, DEFB107B, TMEM106C, DAZL, PSMB9, FGD4, ZNF263, PWWP2B, PRKCQ, TIGD1, HLA-DQA1, DPYS, PXDC1, OR6B1,
RTN2, ZSCAN22, RAB2A, KLHL2, OMD, UNC13B, NMT2, NCOR2, AARS1, VPS39, GML, SPMIP10, RPS6KB2, ANKRD13C, UBR3, SLC25A22, PROK2, SLC27A3, CLDN14, RNF20, ZKSCAN4, OSGEP, CMYA5, RAX, CMKLR2,
SHCBP1L, FKBP7, CENPE, POU2F3, INSM2, DGKH, PPFIBP2, H2AZ1, MAP2K3, DKKL1, TEX2, TTLL12, SART3, ZSWIM3, EGLN2, SIRPA, SPATA31D4, TNFRSF19, NUDT8, MICOS13, KIF16B, AKR7A3, SH3BGRL, SIGLEC8, PRR16,
RNF149, SMPX, PFKFB4, IGSF8, ADRA1A, TNFRSF1A, QRSL1, MTMR10, H1-2, MRAS, MPV17L2, GLRB, SPRR1A, LRRN2, ACSS2, POFUT4, USP38, WBP4, ATG9A, HRNR, SSH1, ZNF615, CIMIP2A, PAFAH2, PLPPR4,
ATP6V1E1, CCNJL, ADGRB1, PRELID3B, LRTM1, NSMAF, HSD17B10, SURF1, FCRL4, NOL7, ATP1B4, RBIS, HELQ, FANCG, ZNF613, TRIM60, EFR3B, DEPDC4, PCNX2, SLC4A1, CR1L, PARP3, TLK2, CHST4, PRKX,
PLEC, SCYL3, RNF38, GPRC6A, IFT80, RALGPS1, UTP3, ATP6V1C2, ZNF710, SLC5A10, FBXL2, PDZRN4, FBXW8, MPC1, MSMP, PRMT5, NEURL3, TUBGCP3, DCP2, RANBP1, SLC12A4, NOP9, POMT1, HSD17B14, SRPK2,
RTP5, MAP6, GSTA1, DENND1B, TOPAZ1, CLTB, FKBP1A, VPS45, HAVCR2, TCF20, TAMALIN, NME8, TLR7, CIDEC, EGF, GMIP, RPGR, CYLC1, FBXO32, FOXD4, OR11A1, OXTR, TLX3, GGT7, POU5F1,
SERPINA10, MCM6, ZNF823, CLIC3, MMP1, PPHLN1, GRAMD4, SFTPD, NDUFB4, LBHD1, ARMC9, IPO4, CDH12, RUNDC3A, SPACA1, TUBB3, BHLHE40, SCGB1D2, CHML, ICOS, MTCH2, TRPA1, PLAAT1, SNCA, EPPIN,
SOX11, RSRC2, ARHGAP25, SLC35A2, SLC25A51, PLD2, LSM14B, TP53, AIRE, FGF16, TMEM52, COMMD8, CRKL, OTOS, ASB17, ASPNAT, LPIN1, RUFY1, OTOR, TMEM184B, PEF1, AKIRIN1, PDCL3, RNF169, CFAP184,
CYP4A11, VWA5B1, CBLL2, CASP8AP2, COL4A1, CDC20, CAMK2N2, RPS16, HSD11B1L, PDE7A, PLPBP, PABPC1L2A, OR7A5, AXL, ASB4, METTL5, RPS3A, CCL15, OR10J1, PDHX, PABPN1L, LRRC3B, SNRPG, NECAB2, CHRNB1,
S100A3, SCRN1, ACAA1, RHEBL1, PCTP, ACTL6B, CHID1, RTN3, FSCB, B3GALNT1, CLCN7, PHAX, NELL2, NIFK, CMA1, B4GAT1, TPM1, MYNN, ADGRD1, COL7A1, GGN, MRGPRX3, TSPEAR, TCEAL9, SNAI3,
PRICKLE2, EPHA10, RPE, RLN2, TMEM161B, TIMD4, GNB4, CYP21A2, NCOA6, ZNF337, SPRR2G, MED24, NT5E, IER3IP1, PSMC4, APOC2, SEPTIN9, CLIP4, NOL9, PLEKHM3, NUDT19, EMILIN3, ITGB1BP2, PRNP, ZDHHC9,
TMEM128, ZNF454, ALOX15, H3-5, DNAH7, PEX19, TTLL11, ATP6V0E2, SRP19, RPL23A, ARHGAP17, PTPN18, PALMD, RUVBL1, LANCL2, TYW5, RHOC, CALML5, EXTL3, EXOC3L4, ASB13, KRT84, OSR1, ACTR2, TKFC,
TMEM18, CPSF2, TPH1, CSK, PLCB3, HNRNPH2, TCP11L1, CCL27, EMP1, GATD1, PTCD2, ZNF160, TTK, DSG2, KCNK3, HIGD1A, TPI1, TMEM178A, THOC2, SASH3, MAT2B, BRF1, SV2B, SELENOM, EIF2D,
SSRP1, SLC39A2, SOAT2, LDLRAD1, CYP8B1, ANAPC2, ZNRF1, SLC66A3, IFT25, CCDC146, HSD11B1, FNTA, ALS2, TGFB1, CHIC2, GNPTG, GNAI2, LUZP1, PHF24, GARIN3, RHOT2, FASTKD5, FBXL3, PALM3, NDUFA10,
IL36G, CCDC181, AFF3, TM9SF2, HSPA1B, ENTPD5, PLA2G6, TRAPPC8, TMEM192, BRSK1, TMEM184A, SERPINB9, ZNF879, TAFA1, BICDL2, ATP8B3, BRDT, ARHGAP11A, SUN1, IRX1, CASP6, TRO, KNOP1, ZBED1, ABHD13,
KIF6, OR4D5, CDC5L, KCNA3, DGKI, NT5C3A, ARF3, RNASE3, PODNL1, BNIPL, XKR9, KRTCAP3, TTC12, RAB9B, TOP1MT, FMR1, TELO2, CACNA1D, GPR146, MAZ, CPZ, SEC16A, ZNF142, SLC35D2, THNSL1,
PDGFRB, AMY2B, CMTM6, CFAP69, TKTL2, ZYG11B, SUCLG1, TAMM41, LEMD1, OR5H1, NCAPG2, CDADC1, UVRAG, TRPV1, KIAA0232, MYD88, CCT7, CLEC16A, RPUSD1, CYB5R4, CENPI, ZNF513, KIF20B, MFF, KRT222,
EBPL, TIMP3, BIVM, RABGEF1, TC2N, NOA1, IGF1R, COPG1, FAXDC2, TRAPPC2L, GDE1, ZBP1, MED21, RCBTB1, ANXA3, PCDHA13, SSBP2, PEPD, E2F5, CCAR1, PSMD12, HMGN3, DHX58, NUCKS1, TIPRL,
RPS24, HRC, AFG2B, FRY, SEMG1, COQ5, EPN2, SPATA6L, PHPT1, TRPV5, GOLT1B, BFSP2, LAMTOR2, NPIPB5, TECRL, ADCY8, ACTL7B, PADI2, LTN1, TRIT1, AGPAT5, NWD2, SPINT4, SC5D, WDR20,
ZNF830, ARMC7, JMJD1C, MAK16, NDUFA11, GZMM, GDF2, GPATCH2L, ABCC8, FAM53C, RPL13A, PHKG1, DHX9, VWA3B, TRUB2, FBXO11, CAVIN4, ULK3, C1QC, CHCHD4, FUBP1, AGAP1, ZNF624, MAP3K4, PCGF5,
SHISA3, FAM220A, WNT6, SERPINF1, CLEC1B, ARRB2, HES6, PRAC1, DSG1, GTF3A, TCEA1, ELOA, OAS2, LGR5, MTARC2, STX19, XPO1, RPL39L, DPH5, LSM12, PRPS1L1, DPAGT1, PCYT1B, CCDC170, LRRC56,
MLH1, NOL11, KIF5C, PFKFB2, PCSK5, CBLIF, CRK, USP40, PTGR1, HSH2D, RAB5B, NDP, TGFBR3, IMP4, HRH3, GDI2, KRABD5, WDR47, PTPRF, USP36, EIF3A, PJA2, OR7D4, KCNA10, NELFB,
M6PR, GATA4, SLC9A7, IGFBPL1, COX18, FAU, IL22, WDR76, PBRM1, SIKE1, NUMB, PPIB, COX10, SNRPF, GSC, SPRED2, PTP4A1, ZNF177, DAZAP1, PLEKHG5, UBTF, GPR37L1, DLX3, LRIT2, TBC1D3I,
CCDC125, ZNF486, NFAT5, HSD3B1, APOBEC3B, SPATA4, UCK1, KPNA2, CACNG6, EFHC2, POLR2E, CFAP206, CEP20, CACNA2D4, RNPEP, ADSL, MYCL, ENTREP3, C1QTNF3, TAF2, NCOA4, TIGIT, AKR1C2, NCBP3, MUC3B,
DGKB, OR2T2, TCTA, RPS7, XYLB, EEF1A2, CFHR3, FBXL5, RAD51B, MBTPS2, GLRX5, SKIC2, MKRN3, ARL15, HNRNPA1L2, SRRM4, OASL, BCL2L13, MLF2, ERCC3, CCDC167, CWC27, DPH6, CIMAP1A, DKC1,
MCTP2, NHLRC2, PGRMC1, PSMD11, SEPSECS, MAGEA8, LDLRAD4, ETAA1, ADD2, MYOD1, CNIH1, HLA-DRB1, ARHGAP33, KRTAP19-4, PI4KB, CTU1, TRAPPC14, WNT2, KRTAP25-1, HIVEP1, CD5L, ZEB1, DCHS1, SP140L, SMPD3,
OR2L13, SEMA3F, FAM120C, ST6GAL2, UQCRFS1, AKIP1, CD81, KLF11, MIOX, TSPAN15, SNPH, CHST14, ADCY10, SLC25A6, FSCN1, NAPEPLD, DRP2, KRT81, DNAJC21, BORCS7, UBL7, H2AC4, GFRA4, SPAG9, DCAF6

Gene set: WHOLE BODY
